Organism: Homo sapiens
Source: Harmonizome dataset GeneRIF Biological Term Annotations
Set type: biological term
Association: gene-biological term associations from literature-supported statements describing functions of genes
Measurement: association by literature curation

Genes (96):
- SSTR4 (somatostatin receptor 4)
- TIMP3 (TIMP metallopeptidase inhibitor 3)
- GNAS (GNAS complex locus)
- JUNB (JunB proto-oncogene, AP-1 transcription factor subunit)
- BBS1 (Bardet-Biedl syndrome 1)
- SLC5A5 (solute carrier family 5 member 5)
- KLF6 (KLF transcription factor 6)
- MLH1 (mutL homolog 1)
- TLR9 (toll like receptor 9)
- WWOX (WW domain containing oxidoreductase)
- RB1 (RB transcriptional corepressor 1)
- IL10 (interleukin 10)
- SNCG (synuclein gamma)
- SMARCA2 (SWI/SNF related BAF chromatin remodeling complex subunit ATPase 2)
- TNFRSF8 (TNF receptor superfamily member 8)
- AR (androgen receptor)
- DNMT1 (DNA methyltransferase 1)
- WT1 (WT1 transcription factor)
- GATA4 (GATA binding protein 4)
- DPP4 (dipeptidyl peptidase 4)
- MIR9-1 (microRNA 9-1)
- BRAF (B-Raf proto-oncogene, serine/threonine kinase)
- EGLN1 (egl-9 family hypoxia inducible factor 1)
- PGR (progesterone receptor)
- TRPV4 (transient receptor potential cation channel subfamily V member 4)
- EGLN2 (egl-9 family hypoxia inducible factor 2)
- HOXA9 (homeobox A9)
- CYP1B1 (cytochrome P450 family 1 subfamily B member 1)
- MIR200B (microRNA 200b)
- SOCS1 (suppressor of cytokine signaling 1)
- HOXA6 (homeobox A6)
- CCR5 (C-C motif chemokine receptor 5)
- PCDH10 (protocadherin 10)
- SGCA (sarcoglycan alpha)
- CDKN2B (cyclin dependent kinase inhibitor 2B)
- CHEK2 (checkpoint kinase 2)
- TRDMT1 (tRNA aspartic acid methyltransferase 1)
- RNASEH2B (ribonuclease H2 subunit B)
- BRCA2 (BRCA2 DNA repair associated)
- ACVRL1 (activin A receptor like type 1)
- GSTM3 (glutathione S-transferase mu 3)
- NID2 (nidogen 2)
- VDR (vitamin D receptor)
- TET1 (tet methylcytosine dioxygenase 1)
- TNFRSF1A (TNF receptor superfamily member 1A)
- BDNF (brain derived neurotrophic factor)
- MGMT (O-6-methylguanine-DNA methyltransferase)
- GSTP1 (glutathione S-transferase pi 1)
- TLR7 (toll like receptor 7)
- ERMAP (erythroblast membrane associated protein (Scianna blood group))
- SEPTIN9 (septin 9)
- COL1A1 (collagen type I alpha 1 chain)
- ESR1 (estrogen receptor 1)
- GATA5 (GATA binding protein 5)
- XAF1 (XIAP associated factor 1)
- MIR9-3 (microRNA 9-3)
- LMAN1 (lectin, mannose binding 1)
- HFE (homeostatic iron regulator)
- MAGEA1 (MAGE family member A1)
- DNMT3A (DNA methyltransferase 3 alpha)
- CYP1A1 (cytochrome P450 family 1 subfamily A member 1)
- E2F1 (E2F transcription factor 1)
- AICDA (activation induced cytidine deaminase)
- MC1R (melanocortin 1 receptor)
- SCN5A (sodium voltage-gated channel alpha subunit 5)
- YY1 (YY1 transcription factor)
- CADM1 (cell adhesion molecule 1)
- DNMT3B (DNA methyltransferase 3 beta)
- MAGEA3 (MAGE family member A3)
- NID1 (nidogen 1)
- MIR210 (microRNA 210)
- PROM1 (prominin 1)
- TFPI2 (tissue factor pathway inhibitor 2)
- PTEN (phosphatase and tensin homolog)
- RAC1 (Rac family small GTPase 1)
- GAMT (guanidinoacetate N-methyltransferase)
- MIR34B (microRNA 34b)
- L1CAM (L1 cell adhesion molecule)
- PODXL (podocalyxin like)
- DAPK1 (death associated protein kinase 1)
- IDH1 (isocitrate dehydrogenase (NADP(+)) 1)
- CDKN2A (cyclin dependent kinase inhibitor 2A)
- KDM2A (lysine demethylase 2A)
- FAS (Fas cell surface death receptor)
- HACE1 (HECT domain and ankyrin repeat containing E3 ubiquitin protein ligase 1)
- ACSL3 (acyl-CoA synthetase long chain family member 3)
- REST (RE1 silencing transcription factor)
- CAMP (cathelicidin antimicrobial peptide)
- MIR137 (microRNA 137)
- DDX53 (DEAD-box helicase 53)
- PPARG (peroxisome proliferator activated receptor gamma)
- MERTK (MER proto-oncogene, tyrosine kinase)
- SOCS3 (suppressor of cytokine signaling 3)
- SLC6A3 (solute carrier family 6 member 3)
- FRA1H (fragile site, 5-azacytidine type, common, fra(1)(q42))
- KEAP1 (kelch like ECH associated protein 1)

Gene list: islands
